# thiamine triphosphate phosphatase activity

Organism: Danio rerio
Source: Gene Ontology annotations
Aspect: molecular function
Evidence codes: IBA biological aspect of ancestor; IDA direct assay; IEA electronic annotation

Catalysis of the reaction: H2O + thiamine triphosphate = thiamine diphosphate + H+ + phosphate.

Genes annotated directly (2):
- si:dkey-191c17.2 (si:dkey-191c17.2): enables, IEA; IBA
- thtpa (thiamine triphosphatase): enables, IDA PMID:23707715; IEA

Identifier: GO:0050333
Parent terms: is a pyrophosphatase activity
